Set: positive regulation of intracellular signal transduction (GO:1902533)
Species: Caenorhabditis elegans
Database: WormEnrichr library GO Biological Process AutoRIF
Set type: genes linked to the term through PubMed papers that mention both

Genes (9):
arf-6, daf-4, fpn-1.1, hsp-4, hsp-6, lgg-1, ppk-3, sek-1, sma-6
